Organism: Homo sapiens
Source: DSigDB
Evidence: text mining of abstracts

Genes named with it (5):
- BBS9 (Bardet-Biedl syndrome 9): PMID 22493812, 24747520, 23455073, 24976484, 22718742, 21963276
- CYP2C8 (cytochrome P450 family 2 subfamily C member 8): PMID 21462897, 21462897, 24739264, 24739264, 24133982, 21800547
- GJA1 (gap junction protein alpha 1): PMID 20705586, 20705586, 23156716, 20188775, 23905386, 20735413
- INS (insulin): PMID 22542662, 23569923, 23210780, 24122936, 19949310
- OPTN (optineurin): PMID 23064654, 23064654, 20338604, 21111432, 21637916

Compound: enoxolone
